Gene set: ZINC FINGER TRANSCRIPTION FACTORS
Species: Homo sapiens
Database: Enrichr library CM4AI U2OS Protein Localization Assemblies
Set type: subunits of a protein complex or assembly
Resource: https://cm4ai.org/

Genes (15):
ZSCAN20 PPP1CB ZKSCAN2 ZNF500 ZMYM3 ZMYM4 ZSCAN9 ZSCAN18 ZMYM2 ZNF496 TGIF1 ZMYM6 KDM1A ZNF274 RCOR1
